Pathway: L-phenylalanine biosynthesis
Species: Saccharomyces cerevisiae
Database: YeastCyc, ConsensusPathDB

Genes (2):
- ARO7 (chorismate mutase ARO7)
- PHA2 (prephenate dehydratase PHA2)
